Gene set: GOBP_REGULATION_OF_EPITHELIAL_CELL_APOPTOTIC_PROCESS
Species: Mus musculus
Database: MSigDB 2026.2.Mm, GO biological process
Description: regulation of epithelial cell apoptotic process
Exact source: GO:1904035

Members (57):
Ager, Arrb2, Bad, Bok, Capn10, Carm1, Cartpt, Cast, Cflar, Cul1, Eif2s1, Fbxo9, Gsn, Hdac1, Hdac3, Hmox1, Igf1, Igf1r, Isl1, Itgb3bp, Jak2, Krt8, Mdk, Mst1, Mtor,
Myc, Neurod1, Ngf, Npc1, Nupr1, Pdx1, Pgr, Pias4, Pkhd1, Pla2g1b, Pla2r1, Ppara, Ppargc1a, Prkaa1, Prkaa2, Rb1, Rbx1, Selplg, Serpinb13, Sfrp4, Skp1, Sort1, Spop, Srsf6, Tcf7l2,
Tia1, Trim32, Ttpa, Wfs1, Yap1, Zfp36, Zfp36l1
